Organism: Homo sapiens
Source: miEAA, miRTarBase mature

microRNAs (24):
hsa-miR-101-3p hsa-miR-10b-5p hsa-miR-190a-3p hsa-miR-19a-3p hsa-miR-19b-3p hsa-miR-218-5p hsa-miR-223-5p hsa-miR-297 hsa-miR-302d-3p hsa-miR-30a-5p hsa-miR-30b-5p hsa-miR-30e-5p hsa-miR-335-5p hsa-miR-369-3p hsa-miR-372-3p hsa-miR-374a-5p hsa-miR-374b-5p hsa-miR-3924 hsa-miR-410-3p hsa-miR-5011-5p hsa-miR-511-3p hsa-miR-5583-3p hsa-miR-567 hsa-miR-98-5p

microRNA set: MBNL2
